Organism: Bos taurus
Source: Gene Ontology annotations
Aspect: biological process
Evidence codes: IBA biological aspect of ancestor; ISS sequence or structural similarity

Genes annotated directly (2):
- EZR (ezrin): involved in, ISS
- OOEP (oocyte expressed protein): involved in, IBA

Further genes annotated to more specific terms (17):
- WDR1 (WD repeat domain 1)
- SH3BP1 (SH3 domain binding protein 1)
- MARK2 (microtubule affinity regulating kinase 2)
- RHOA (ras homolog family member A)
- LRRC7 (leucine rich repeat containing 7)
- CRB2 (crumbs cell polarity complex component 2)
- SCRIB (scribble planar cell polarity protein)
- MSN (moesin)
- ERBIN (erbb2 interacting protein)
- MTCL1 (microtubule crosslinking factor 1)
- NHERF1 (NHERF family PDZ scaffold protein 1)
- PARD3 (par-3 family cell polarity regulator)
- SYNE4 (spectrin repeat containing nuclear envelope family member 4)
- CDC42 (cell division cycle 42)
- PRKCI (protein kinase C iota)
- CRB1 (crumbs cell polarity complex component 1)
- MYO9A (myosin IXA)

GO term: establishment or maintenance of apical/basal cell polarity
Any cellular process that results in the specification, formation or maintenance polarization of a cell's architecture along its apical/basal axis so that the apical and basal regions of the cell have different membrane, extracellular matrix and sub-membrane cellular components.
Identifier: GO:0035088
Parent terms: is a establishment or maintenance of bipolar cell polarity
Child terms with annotated genes: establishment of apical/basal cell polarity (8); maintenance of apical/basal cell polarity (3); establishment or maintenance of epithelial cell apical/basal polarity (17)
